Organism: Homo sapiens
Source: Gene Ontology annotations
Aspect: molecular function
Evidence codes: EXP inferred from experiment; IEA electronic annotation

Genes annotated directly (1):
- SIRT1 (sirtuin 1): enables, EXP PMID:28497810; IEA

GO term: NAD-dependent protein decrotonylase activity
Catalysis of the reaction: H2O + N6-(2E)-butenoyl-L-lysyl-[protein] + NAD+ = 2''-O-(2E)-but-2-enoyl-ADP-D-ribose + L-lysyl-[protein] + nicotinamide.
Identifier: GO:0160011
Parent terms: is a acyltransferase activity, transferring groups other than amino-acyl groups
Child terms with annotated genes: histone decrotonylase activity, NAD-dependent (1)
